# SNRNP200

Organism: Homo sapiens
Source: miEAA, miRTarBase mature

microRNAs (8):
- hsa-miR-149-5p
- hsa-miR-151a-5p
- hsa-miR-193b-3p
- hsa-miR-30b-5p
- hsa-miR-425-5p
- hsa-miR-548b-3p
- hsa-miR-877-3p
- hsa-miR-99a-5p
